# glossopharyngeal nerve

Organism: Homo sapiens
Source: Harmonizome dataset TISSUES Text-mining Tissue Protein Expression Evidence Scores
Set type: tissue
Association: protein-tissue associations from automated text-mining of biomedical literature
Measurement: association by text-mining

The glossopharyngeal nerve is the ninth (IX) of twelve pairs of cranial nerves. It exits the brainstem out from the sides of the upper medulla, just rostral (closer to the nose) to the vagus nerve. (BRENDA Tissue and Enzyme Source Ontology, BTO_0004979)

Genes (124):
- P2RX2 (purinergic receptor P2X 2)
- TAC1 (tachykinin precursor 1)
- PKD1L3 (polycystin 1 like 3, transient receptor potential channel interacting)
- TH (tyrosine hydroxylase)
- P2RX3 (purinergic receptor P2X 3)
- CBS (cystathionine beta-synthase)
- KLK9 (kallikrein related peptidase 9)
- GGN (gametogenetin)
- PKD2L1 (polycystin 2 like 1, transient receptor potential cation channel)
- PKDREJ (polycystin family receptor for egg jelly)
- KRT33A (keratin 33A)
- PLCB2 (phospholipase C beta 2)
- CALCA (calcitonin related polypeptide alpha)
- HOXA3 (homeobox A3)
- SALL3 (spalt like transcription factor 3)
- SPRR2A (small proline rich protein 2A)
- LPXN (leupaxin)
- TRPC7 (transient receptor potential cation channel subfamily C member 7)
- DRD2 (dopamine receptor D2)
- MTCH2 (mitochondrial carrier 2)
- NPY (neuropeptide Y)
- REXO2 (RNA exonuclease 2)
- KCNK9 (potassium two pore domain channel subfamily K member 9)
- FOS (Fos proto-oncogene, AP-1 transcription factor subunit)
- ELOB (elongin B)
- GNAT3 (G protein subunit alpha transducin 3)
- NTS (neurotensin)
- GRM4 (glutamate metabotropic receptor 4)
- TAS1R1 (taste 1 receptor member 1)
- SULT4A1 (sulfotransferase family 4A member 1)
- PANX1 (pannexin 1)
- NKX2-2 (NK2 homeobox 2)
- SLC7A4 (solute carrier family 7 member 4)
- SIX1 (SIX homeobox 1)
- NLRP1 (NLR family pyrin domain containing 1)
- BLK (BLK proto-oncogene, Src family tyrosine kinase)
- AVP (arginine vasopressin)
- KCNQ5 (potassium voltage-gated channel subfamily Q member 5)
- CANX (calnexin)
- TRPV1 (transient receptor potential cation channel subfamily V member 1)
- REN (renin)
- FFAR4 (free fatty acid receptor 4)
- DECR1 (2,4-dienoyl-CoA reductase 1)
- CTBP2 (C-terminal binding protein 2)
- LTF (lactotransferrin)
- NPSR1 (neuropeptide S receptor 1)
- GDF5 (growth differentiation factor 5)
- SEMA3A (semaphorin 3A)
- CDH4 (cadherin 4)
- NPS (neuropeptide S)
- GFRA1 (GDNF family receptor alpha 1)
- SIX4 (SIX homeobox 4)
- FFAR1 (free fatty acid receptor 1)
- BCO1 (beta-carotene oxygenase 1)
- PDSS1 (decaprenyl diphosphate synthase subunit 1)
- SALL1 (spalt like transcription factor 1)
- CUX1 (cut like homeobox 1)
- NPB (neuropeptide B)
- FRS2 (fibroblast growth factor receptor substrate 2)
- KRT13 (keratin 13)
- IMPDH1 (inosine monophosphate dehydrogenase 1)
- PRB3 (proline rich protein BstNI subfamily 3)
- KLK8 (kallikrein related peptidase 8)
- VIP (vasoactive intestinal peptide)
- P2RX7 (purinergic receptor P2X 7)
- ECI1 (enoyl-CoA delta isomerase 1)
- SRGN (serglycin)
- ACHE (acetylcholinesterase (Yt blood group))
- SRRM1 (serine and arginine repetitive matrix 1)
- ADCY10 (adenylate cyclase 10)
- NAA50 (N-alpha-acetyltransferase 50, NatE catalytic subunit)
- GAL (galanin and GMAP prepropeptide)
- CRLF1 (cytokine receptor like factor 1)
- KLK2 (kallikrein related peptidase 2)
- ENTPD2 (ectonucleoside triphosphate diphosphohydrolase 2)
- EDN2 (endothelin 2)
- GUCY2C (guanylate cyclase 2C)
- TRPC5 (transient receptor potential cation channel subfamily C member 5)
- NPR1 (natriuretic peptide receptor 1)
- DDC (dopa decarboxylase)
- CYBB (cytochrome b-245 beta chain)
- DNAH8 (dynein axonemal heavy chain 8)
- SST (somatostatin)
- TACR1 (tachykinin receptor 1)
- PDYN (prodynorphin)
- ASIC1 (acid sensing ion channel subunit 1)
- NPPA (natriuretic peptide A)
- SALL4 (spalt like transcription factor 4)
- TRPC4 (transient receptor potential cation channel subfamily C member 4)
- KCNQ2 (potassium voltage-gated channel subfamily Q member 2)
- SPRY1 (sprouty RTK signaling antagonist 1)
- PHGDH (phosphoglycerate dehydrogenase)
- CST4 (cystatin S)
- HTR3A (5-hydroxytryptamine receptor 3A)
- NPTXR (neuronal pentraxin receptor)
- WDFY2 (WD repeat and FYVE domain containing 2)
- MGAM (maltase-glucoamylase)
- PTPN3 (protein tyrosine phosphatase non-receptor type 3)
- HCN2 (hyperpolarization activated cyclic nucleotide gated potassium and sodium channel 2)
- GPHN (gephyrin)
- KCNA4 (potassium voltage-gated channel subfamily A member 4)
- MCF2 (MCF.2 cell line derived transforming sequence)
- ADCYAP1 (adenylate cyclase activating polypeptide 1)
- GPANK1 (G-patch domain and ankyrin repeats 1)
- P2RX4 (purinergic receptor P2X 4)
- ARHGEF12 (Rho guanine nucleotide exchange factor 12)
- CTH (cystathionine gamma-lyase)
- HMOX2 (heme oxygenase 2)
- NTF3 (neurotrophin 3)
- EPO (erythropoietin)
- CFP (complement factor properdin)
- GRIK1 (glutamate ionotropic receptor kainate type subunit 1)
- NTSR1 (neurotensin receptor 1)
- KCNA5 (potassium voltage-gated channel subfamily A member 5)
- TRPC1 (transient receptor potential cation channel subfamily C member 1)
- AMD1 (adenosylmethionine decarboxylase 1)
- CFD (complement factor D)
- DBH (dopamine beta-hydroxylase)
- EDNRA (endothelin receptor type A)
- POMC (proopiomelanocortin)
- KCNK3 (potassium two pore domain channel subfamily K member 3)
- TRPC3 (transient receptor potential cation channel subfamily C member 3)
- CA3 (carbonic anhydrase 3)
- KNG1 (kininogen 1)
